Organism: Homo sapiens
Source: Harmonizome dataset COSMIC Cell Line Gene Mutation Profiles
Set type: cell line
Association: gene-cell line associations by mutation of gene in cell line
Measurement: gene mutation by data aggregation

Genes (543):
OR12D3 EIF4G2 LILRB1 CIP2A RHPN2 H1-2 AJUBA MUC19 ZNF7 ZNF487 ANKFN1 LRRC17 AK5 CA12 IRF6 TNFRSF11B CYP3A4 TSPYL6 HCN2 PPFIBP2 PDXP MORC1 MROH2B LSAMP PCDHGB3
PRKN FSCB FAM117A ARHGAP6 VEPH1 UROC1 CDH10 HYDIN ASPH NBAS SLC25A45 CDR2 EBF2 RECQL WBP11 IRF4 TECPR2 FGFRL1 EHHADH CDH22 SMPD4 OSBPL5 RFC4 PREPL TBCCD1
CREBBP MMP12 NPM1 LAMA2 CPNE5 GSN OR4C3 FANCM MICAL2 PCMTD1 KYNU LTN1 CCNYL3 ZNF506 APBA2 ZFHX3 TPP2 ZC3H12B QTGAL CUZD1 AP3D1 CALR3 ABCC5 PLEK PDS5B
CNTN3 KRT81 NRXN2 APP PHACTR1 NEFH SLCO1B3 RASA1 DMD ZNF804B PDZD8 TAS2R7 GEMIN4 KCNH7 DNAH11 SATB2 PDE2A RBM34 CCR9 IL19 BRINP2 TDRD3 MAP4K4 UXS1 TAF5
CAMK2D RXFP3 EPHA3 C6 LRP1 DCP1A OR2B6 LAMA1 DNAH7 SPATS1 DUS3L SPTBN4 NEDD8 FIGN ERCC4 SRGAP2 KIAA1671 WDR90 DUOXA1 FAM167A FHL5 FCAMR ZNF599 ATP6V0A1 MDGA2
TBCE PATJ CCDC30 TBX18 RFX4 ABCB4 DNAH14 DPY19L1 ABCF3 GGT2P EDN1 SET SMARCA4 REST NFKB2 ZER1 ASZ1 OR56B4 FERD3L OR5L1 RNASE2 MGAT5B HNRNPU TTC14 MUC4
DICER1 DOCK1 TRAPPC9 TENM4 POGZ NF1 TMTC4 LNPK TP53 SLC28A2 TIMM44 SLC17A6 ADAM2 SNX32 ACSM5 RYR2 KNL1 MTA2 IGF2R SYT9 DNAJC6 MUC12 SMG1 PLCH1 DRD3
KRABD3 CCNB1 PODN CNOT12 DGKB N4BP2 C1QC ZNF470 HNRNPUL2 CD84 TOPBP1 TMEM130 CYFIP2 RIMS1 ADAM12 GZF1 LMO4 CRISPLD1 FOLR3 CYP4F2 OR51A4 GRIA1 EMILIN3 OR2M2 MTUS2
RRBP1 ZKSCAN7 PCSK5 DLG2 ADGRE3 SLC5A9 SCYL3 SYBU OR2T34 PLAUR CDC16 ARHGAP32 F8 DLG1 PCDHB13 AGAP1 MYEF2 ATP8B2 TMEM192 SYCE1 TMC3 ZNF365 ZNF671 GPAT2 GOLGA1
IQCK MIER2 MYH8 ZNF594 PDE4A DNAJC13 HCN1 ZNF598 GLDC BMP6 TEK HOXC12 MAN2A1 NEK1 LMO7 KRT17 ZNF678 ADAM21 PLCG2 NACA STXBP2 ABI3BP PRR5 KLHL4 KRABD5
DNER MYH13 CSMD3 MCM3 ABCA1 IPO11 SPATA31D4 GRIP1 HOXB13 PDE4DIP LHX1 MIA3 CEP170 TMEM163 GLYATL3 SLC7A14 SPATA17 SPG7 TMPRSS6 PRORP TSNAXIP1 MOV10 RPUSD1 SLC41A1 TM9SF1
RICTOR CCDC39 LRWD1 WNK2 ALDH1L2 ZNF208 MLXIP VSIG10 DHCR7 CYLC1 SCN5A IGSF9B CUL1 PDE4D LHX8 PANX3 GRIK1 PRAMEF4 CFC1 ZNF160 IL36R SYNE1 ERI2 TNR IFFO1
MPPE1 KCNU1 MPP2 WBP1L RGS5 TAX1BP1 ABCC9 COMP CTBP2 TAT POU1F1 CDK3 PTGDS DEUP1 SELENOP PCSK1 DUOXA2 PBX4 XYLT1 ALPP PTPRZ1 LMAN1L MCHR2 ABCC8 GFM2
SLC36A2 PCDHGA6 EDNRA RANBP2 TRPC5 PPHLN1 WHR1 SPATA31D1 FKBP9 SRFBP1 TARBP1 ZNF836 ZBTB37 CHD8 EPB41L3 NUTM2G PVALB ANKRD36C GREB1 NPHS1 PSME4 MYO3B AP1B1 PPFIBP1 ABHD5
PACC1 GOLGA2 ANO4 KCNJ1 CYLC2 RRN3 LYST LOXL3 EVI2A FER1L6 ZNF280B TBC1D2 SLC22A15 ZNF70 ZNF574 PLXDC2 DPP9 ZFYVE9 ZIM2 SLC43A1 UGT2B28 SHPRH FAM86C1P NALCN PGAM1
AK9 FMN1 BIRC6 CFAP91 RPA4 RIBC2 KIR3DL3 KIF18A ARID4B ZNF407 MBD5 ZFHX4 GCNT1 GABRA3 TMEM87A SAR1A KCNC3 TRIM51 IGHV1OR21-1 DDX47 BCCIP PLEKHG1 EPB41L4A CNGB3 OR12D2
PCDHGB7 HLA-C CSNK2A1 CC2D1A NYAP2 ADCY3 DRC10 SEZ6L DZANK1 AKAP9 SLC24A5 THYN1 NR2E1 YBX3 IGDCC3 TNKS2 XKR3 FOLH1 WSCD1 ARHGAP39 TRRAP BYSL DEPDC5 PAX4 DNAH8
UBQLN2 HSPA1L PEX11B TAFA2 DGCR2 USP17L2 YAP1 OR10G9 TRMT2A PCDHA3 HMCN1 WDR62 CBLN2 OMP KIF13B UBR5 ACOXL NRBP2 FDPS OR4C15 HSPG2 SLC6A17 SERPINB6 PER3 ANKRD24
VCAN KREMEN1 OR4K1 TXNRD3 CEP295 TTN ITPKB OR10G7 ARID2 ZNF423 POTEC IRF3 COL19A1 NEGR1 PCDHGB1 PAG1 ARPC5 DST ACAA2 EIF2AK3 FOXP3 HECW2 ZNF45 SLC7A13 MPP7
PKP3 SH3D19 SLC41A2 GANAB ZNF214 THAP9 OR5A1 NAP1L1 OR5B3 OXR1 CHIT1 IQGAP2 ZNF564 MYH6 OR2AJ1 DDHD1 ATP9B BCLAF1 RBP4 MTMR3 ZNF611 NOLC1 ZNF165 PDE3A PRDM9
PROZ CCDC152 CTR9 SIAH2 PLEKHH3 NIPBL MICAL3 COL10A1 MEFV PPP1R1B STAG3 FGF3 CDH8 OR10T2 NPAS1 GGPS1 OR51F1 SMOC2 ZMIZ1 SLC7A6 MYO1D FGD6 TMEM63A SLC9B2 DLEC1
TMEM184C MYH2 PEX2 PIAS4 LRP1B DOHH OR52E4 CDH17 EIF4A1 PLXND1 CYP2C19 POLE CDK1 HOXD3 TRIB3 METTL25B DNAJB9 TM6SF2

Gene list: EPLC-272H
disease: carcinoma, epidermoid (Cell Line Ontology, CLO_0002942)
